Organism: Mus musculus (genes given as human orthologs)
Source: Harmonizome dataset MPO Gene-Phenotype Associations
Set type: phenotype
Association: gene-phenotype associations from phenotyping studies of knockout mice
Measurement: association by various assays depending on phenotype

Genes (85):
AGRN, ALS2, AR, BARX2, CACNA1S, CACNA2D2, CACNB1, CAPN3, CHAT, CHRNE, CLP1, COL12A1, COL6A3, DES, DLL1, DNAJC5, DNM2, DOCK1, EFEMP1, EIF2AK4, ERCC1, FLNC, FOXN1, FST, GAA,
GAB1, H6PD, HOXC10, HRC, IGHMBP2, INSR, ITGA7, ITGB1, LAMC1, LBX1, LDB3, LEP, MCOLN1, MEOX2, MET, MTM1, MTOR, MUSK, MYH1, MYH4, MYOG, NACA, NDRG1, NF1, NMNAT2,
NOS1, NOTCH3, PARL, PAX7, PCSK1, PIK3CA, PLA2G6, POLG, PPARGC1A, RPS6KB1, RRM2B, RYR1, SCN4A, SCYL1, SEC61A1, SELENON, SIX1, SKI, SLC18A3, SLC2A4, SLC6A6, SOD2, SRPK3, TBX15, TCAP,
TP53, TRAF2, TTN, TTPA, UBR1, VCP, VEGFA, WASF1, WFIKKN1, WFIKKN2

Gene set: decreased skeletal muscle mass
reduction in the physical bulk, or total amount of matter contained within skeletal muscle (Mammalian Phenotype Ontology, MP_0004819)
Link: http://www.informatics.jax.org/searches/Phat.cgi?id=MP:0004819
